Relations of Homo sapiens PDE4D in MSigDB transcription factor motif sets, through Pathway Commons

PDE4D has its expression controlled by ATF1; ATF2; ATF4; CEBPA; CEBPB; CRX; ETS2; FOXA1; FOXJ2; FOXO4; GATA4; GFI1; HLF; HMGA1; HNF1A; IRF7; JUN; LEF1; MECOM; NFE2; NFE2L1; NFE2L2; NR3C1; PAX4; POU2F1.
PDE4D has its expression controlled by SMAD3; STAT1; STAT4; STAT6; YY1; ZEB1; ZNF384.